Relations of Homo sapiens ADGRB1 in curated interaction databases, through Pathway Commons

ADGRB1 interacts with ABHD17B (BioGRID) [PMID 33961781]; ARRB2 (BioGRID) [PMID 23782696]; BAIAP2 (BioGRID/HPRD) [PMID 10343108]; BAIAP3 (IntAct/BioGRID/HPRD) [PMID 9790924]; CUL4A (BioGRID) [PMID 32235678]; DLG1 (BioGRID) [PMID 23782696]; DLG4 (BioGRID/HPRD) [PMID 11937501, 23782696]; DRD2 (IntAct/BioGRID) [PMID 28298427]; EIF3H (IntAct/BioGRID) [PMID 19615732]; ELMO1 (IntAct/DIP/BioGRID) [PMID 17960134, 21930703]; ERBB2 (BioGRID) [PMID 25640309]; GPR35 (IntAct/BioGRID) [PMID 28298427]; GPR37 (IntAct/BioGRID) [PMID 28298427]; LIN7A (BioGRID) [PMID 23782696]; LRRC7 (BioGRID) [PMID 23782696]; MAGI1 (BioGRID/HPRD) [PMID 9647739, 23782696]; MAGI2 (BioGRID) [PMID 23782696]; MAGI3 (BIND/IntAct/BioGRID/HPRD) [PMID 10748157, 23782696]; NEK4 (IntAct/BioGRID) [PMID 25798074]; NR2F2 (BioGRID) [PMID 33961781]; PATJ (BioGRID) [PMID 23782696]; PDZD2 (BioGRID) [PMID 23782696]; PHYHIP (HPRD) [PMID 11245925]; RAB3B (BioGRID) [PMID 33961781]; RAB9A (BioGRID) [PMID 33961781].
ADGRB1 interacts with RNF123 (BioGRID) [PMID 29676528]; SNTA1 (BioGRID) [PMID 23782696]; SNTB1 (BioGRID) [PMID 23782696]; SNTB2 (BioGRID) [PMID 23782696]; SNTG2 (BioGRID) [PMID 23782696]; TRAPPC10 (BioGRID) [PMID 33961781].